Kinase: DSTYK (dual serine/threonine and tyrosine protein kinase)
Species: Homo sapiens
Database: KEA3, STRING library
Content: functional partners from STRING

Associated proteins (885):
A1BG-AS1, ABI1, ABI2, ABI3, ABTB2, ACAP1, ACAP2, ACAP3, ACCS, ADAMTSL4, AEBP2, AGRN, AK3, AK4, ALG1, ALG11, ALG14, ALG1L1P, ALG1L2, ALG2, AMH, ANK1, ANK2, ANK3, ANKAR,
ANKDD1A, ANKDD1B, ANKEF1, ANKHD1, ANKLE1, ANKRA2, ANKRD17, ANKRD44, ANKRD45, ANKRD53, ANKRD60, ANKRD61, ANKRD65, APC, APC2, ARF1, ARF3, ARF4, ARF5, ARF6, ARHGAP25, ARHGAP27, ARHGEF3, ARL1, ARL10,
ARL11, ARL13B, ARL14, ARL15, ARL16, ARL17A, ARL17B, ARL3, ARL4A, ARL4C, ARL4D, ARL5A, ARL5B, ARL5C, ARL6, ARL8A, ARL8B, ARL9, ASB7, ATAD2B, ATN1, ATXN2, ATXN2L, AXIN1, AXIN2,
AZI2, BAG3, BAMBI, BDNF, BET1L, BHLHE40, BIRC2, BIRC3, BIRC5, BIRC6, BIRC7, BIRC8, BMP10, BMP15, BMP2, BMP3, BMP4, BMP5, BMP6, BMP7, BMP8A, BMP8B, BOLA2, BOLA2B, BPTF,
BRD2, BRD3, BRD4, BRDT, BSG, BUB1B-PAK6, CABLES1, CALM1, CALM3, CASK, CASKIN2, CBL, CBLB, CBLC, CCDC39, CCDC71L, CD4, CD40, CDC34, CDC42, CDC5L, CDH13, CDK13, CDK18, CECR2,
CEP85L, CERS1, CFAP53, CFL1, CFL2, CHD1L, CHKA, CHKB, CHUK, CLIP4, CNTN2, COL22A1, COPZ1, CPLANE2, CRK, CRKL, CSMD2, CSNK2B, CTDSP1, CTNNB1, CTXN2, CYLD, CYTIP, DCBLD2, DCLK3,
DCTN1, DEDD2, DERL1, DERL2, DERL3, DIRAS1, DIRAS2, DIRAS3, DLG1, DLG2, DLG3, DLG5, DLST, DMC1, DNAJB6, DNAJC27, DNAJC6, DNM3, DOCK3, DOK1, DOK2, DOK3, DOK4, DOK5, DOK6,
DOK7, DSTN, DTD1, DUSP5, DVL1, DVL2, DVL3, EARS2, EDA, EDA2R, EFNA1, EFNA2, EFNA3, EFNA4, EFNA5, EFNB1, EFNB2, EFNB3, EFS, EGFLAM, EGR4, EHD3, EIF4A3, EIF4EBP2, EIF4G1,
EIF4G2, EIF4G3, ELK4, EMC1, EPS15, EPS15L1, ERAS, ERLEC1, ESAM, ETNK1, ETNK2, EYA1, EYA2, EYS, FAM174C, FAM47E, FBXO46, FGFR2, FKBP10, FKBP11, FKBP14, FKBP15, FKBP1A, FKBP1B, FKBP1C,
FKBP2, FKBP3, FKBP4, FKBP5, FKBP6, FKBP7, FKBP8, FKBP9, FLII, FMN1, FMNL1, FN1, FOXA1, FOXA2, FOXA3, FRAS1, FRAT1, FRAT2, FREM1, FREM2, FRMPD2, FRS2, FRS3, GAK, GART,
GATA3, GDF1, GDF10, GDF11, GDF15, GDF2, GDF3, GDF5, GDF6, GDF7, GDF9, GEM, GM2A, GOLT1A, GOPC, GPN2, GRAP, GRAP2, GRAPL, GRB2, GREB1L, GRID2IP, GRIK2, GRIK5, GRIP1,
GRIP2, GRPR, GSK3A, GSK3B, GSTA4, GYS1, GYS2, HACE1, HELZ2, HGS, HIBCH, HIVEP2, HPCA, HPSE2, HRAS, HSP90AA1, HSP90AB1, HSP90B1, HSPA5, HSPBP1, HSPG2, HUNK, ID3, IFNAR1, IFT122,
IGDCC3, IGF1, IGF2, IGHV3-11, IGHV3-15, IGHV3-43D, IGHV4-38-2, IGLL5, IKBKG, IL16, IL17RC, IL20, ILDR2, ILKAP, INHA, INHBA, INHBB, INHBC, INHBE, INO80E, INPP4A, INPP5B, INPP5D, INPP5E, INPP5J,
INPP5K, INPPL1, INS, INS-IGF2, IRAK1, IRAK2, IRS1, IRS2, IRS4, ITGA8, ITSN1, ITSN2, JMJD1C, JUP, KCTD10, KCTD13, KDM6A, KDM6B, KIAA1614, KIDINS220, KIF12, KIF16B, KIF1C, KIF3A, KLF6,
KLHL17, KRAS, LANCL2, LAX1, LEFTY1, LEFTY2, LEMD1, LIN7C, LLGL1, LLGL2, LNX1, LNX2, LONRF2, LRGUK, LRIT1, LRIT3, LRRC19, LRRC32, LRRK1, LRRK2, LRRN2, LRRTM2, LY6H, MACROD1, MAD2L1,
MAGI3, MAP2K1, MAP2K2, MAP2K4, MAP2K5, MAP2K7, MAP3K15, MAP3K5, MAP3K6, MAPDA, MAPK1, MAPK11, MAPK12, MAPK13, MAPK14, MAPK15, MAPK3, MAPK4, MAPK6, MAPK7, MASTL, MCEE, MEAF6, MELK, MIB1,
MIB2, MON2, MOSPD1, MOSPD3, MPDZ, MRAS, MRPL16, MSTN, MTHFR, MTOR, MTPN, MYD88, MYLK, MYO9A, MYSM1, NAIP, NBEAL2, NCBP1, NEURL1, NEURL1B, NFASC, NFE2, NFKB1, NGF, NHERF1,
NHERF2, NHERF4, NIM1K, NKPD1, NLRC3, NME8, NOAZFP, NODAL, NOSIP, NRAS, NRBF2, NSF, NTF3, NTF4, NUAK2, NUCKS1, NUMB, NUMBL, NWD1, OCRL, ODAD2, OS9, PAG1, PAIP1, PAK1,
PAK2, PAK3, PAK4, PAK5, PARD3, PARD3B, PARD6A, PARD6B, PARD6G, PASK, PATJ, PAX2, PAX5, PCDH9, PCNX3, PDAP1, PDP1, PDP2, PDPK1, PDZD11, PDZD2, PDZD7, PDZK1, PELI1, PELI2,
PELI3, PGPEP1, PHLPP2, PI4KA, PI4KB, PIDD1, PIGA, PIGR, PIK3C2A, PIK3C2B, PIK3C2G, PIK3C3, PIK3CG, PIM1, PIM2, PIM3, PKLR, PKM, PLCB1, PLCB2, PLCB3, PLCB4, PLCD1, PLCD3, PLCD4,
PLCE1, PLCG1, PLCG2, PLCH1, PLCH2, PLCL1, PLCL2, PLCZ1, PLEKHA6, PLK4, PNPLA6, PNPLA7, POGK, POLDIP2, PP2D1, PPEF1, PPEF2, PPM1A, PPM1B, PPM1D, PPM1E, PPM1F, PPM1G, PPM1K, PPM1L,
PPM1N, PPP1CA, PPP1CB, PPP1CC, PPP1R15B, PPP2CA, PPP2CB, PPP2R3A, PPP2R3B, PPP2R3C, PPP2R5A, PPP2R5B, PPP2R5C, PPP2R5D, PPP2R5E, PPP3CA, PPP3CB, PPP3CC, PPP4C, PPP5C, PPP5D1P, PPP6C, PPTC7, PRELP, PRKAA1,
PRKAA2, PRKDC, PSMD13, PTPN1, PTPN11, PTPN12, PTPN13, PTPN14, PTPN18, PTPN2, PTPN20, PTPN21, PTPN22, PTPN23, PTPN3, PTPN4, PTPN5, PTPN6, PTPN7, PTPN9, PTPRA, PTPRB, PTPRC, PTPRD, PTPRE,
PTPRF, PTPRG, PTPRH, PTPRJ, PTPRK, PTPRM, PTPRN, PTPRN2, PTPRO, PTPRQ, PTPRR, PTPRS, PTPRT, PTPRU, PTPRZ1, PUF60, PYROXD1, RAB11A, RAB11B, RAB12, RAB14, RAB25, RAB2A, RAB2B, RAB39A,
RAB39B, RAB42, RAB4A, RAB4B, RAB5C, RAB7B, RABGEF1, RABL2A, RABL2B, RAC1, RAC2, RAC3, RAD51, RAD51B, RAD51C, RAD51D, RALA, RALB, RAP1A, RAP1B, RAP2A, RAP2B, RAP2C, RASD1, RASD2,
RASL10A, RASL10B, RASL11A, RASL11B, RASL12, RBBP5, RBM15, REEP3, REM1, REM2, RERG, RERGL, RESP18, RET, RFXANK, RGS1, RGS10, RGS11, RGS12, RGS13, RGS14, RGS16, RGS17, RGS18, RGS19,
RGS2, RGS20, RGS21, RGS3, RGS4, RGS5, RGS6, RGS7, RGS8, RGS9, RHBDL3, RHEB, RHEBL1, RHOA, RHOB, RHOBTB1, RHOBTB2, RHOBTB3, RHOC, RHOD, RHOF, RHOG, RHOH, RHOJ, RHOQ,
RHOT1, RHOT2, RHOU, RHOV, RIPK1, RIT1, RIT2, RNASEL, RND1, RND2, RND3, RNF145, ROBO2, RPGR, RPL10, RPL10L, RPL30, RPS27A, RRAD, RRAS, RRAS2, RRP1, RRP1B, RTCA, RXFP2,
SALL1, SAMD5, SAMSN1, SASH1, SASH3, SAXO6, SCFD2, SCGB1C1, SCGB1C2, SCRIB, SEC23A, SEC23B, SEC61G, SELENOI, SERBP1, SETD1B, SFN, SGK3, SH2D1A, SH2D1B, SH3BP5L, SH3PXD2A, SH3PXD2B, SHANK1, SHANK2,
SHC1, SHC2, SHC3, SHC4, SIL1, SINHCAF, SIX1, SIX2, SIX5, SKP1, SLC11A1, SLC11A2, SLC27A3, SLC30A9, SLC33A1, SLC33A2, SLC35E3, SLC45A3, SLC9C2, SMG1, SMTNL2, SNRPE, SPEF2, SPNS1, SPNS2,
SPNS3, STK11, STK40, STOML1, STXBP5, STXBP5L, STXBP6, SYNJ1, SYNJ2, SYNJ2BP, TAB1, TAB2, TAB3, TACC3, TADA1, TAF7, TAF7L, TAMALIN, TBKBP1, TBX18, TGFB1, TGFB2, TGFB3, THSD4, TICAM2,
TIMM17A, TIMM17B, TIPRL, TM2D3, TMCC1, TMCC2, TMCO1, TMED8, TMEM120B, TMEM65, TMEM81, TNIP3, TNK1, TNKS, TNKS2, TNXB, TOLLIP, TP53RK, TRAF7, TRAP1, TRIB1, TRIB2, TRIB3, TRIM23, TRPA1,
TRRAP, TSSK1B, TSSK2, TSSK3, TSSK4, TSSK6, TTK, TTN, TUBGCP2, TUFT1, UAP1, UAP1L1, UBE2A, UBE2B, UBE2C, UBE2D1, UBE2D2, UBE2D3, UBE2D4, UBE2E1, UBE2E2, UBE2E3, UBE2G1, UBE2I, UBE2J1,
UBE2K, UBE2L3, UBE2L6, UBE2N, UBE2O, UBE2R2, UBE2S, UBE2T, UBE2U, UBE2W, UBE2Z, UCK1, UCK2, UCKL1, UGP2, UNC80, UPK3A, USH1C, USP24, USP32, USP34, VAPA, VAPB, VAV1, VAV2,
VAV3, VPREB1, VPS35, VRTN, WAS, WASL, WDR38, WDR48, WDR64, WHRN, WNT4, XIAP, XRCC3, YEATS4, YWHAB, YWHAE, YWHAG, YWHAH, YWHAQ, YWHAZ, ZC3H11A, ZFP36L1, ZFYVE1, ZFYVE16, ZFYVE19,
ZFYVE9, ZMAT5, ZMYM6, ZMYND10, ZNF200, ZNF205, ZNF215, ZNF587, ZNF622, ZNF713
